# A1 adenosine receptor binding

Organism: Sus scrofa
Source: Gene Ontology annotations
Aspect: molecular function
Evidence codes: IBA biological aspect of ancestor

Binding to an A1 adenosine receptor.

Genes annotated directly (2):
- P2RY2 (purinergic receptor P2Y2): enables, IBA
- P2RY1 (purinergic receptor P2Y1): enables, IBA

Identifier: GO:0031686
Parent terms: is a adenosine receptor binding
